CHPF (Homo sapiens): relations recorded in curated interaction databases

CHPF interacts with ARHGEF5 (BioGRID) [PMID 21988832]; B3GNT3 (BioGRID) [PMID 33961781]; BTRC (IntAct/BioGRID) [PMID 21988832]; CHSY3 (BioGRID) [PMID 33961781]; DISC1 (IntAct) [PMID 31413325]; DPP4 (BioGRID) [PMID 34709727]; EXOSC10 (BIND/IntAct/BioGRID/HPRD) [PMID 15231747]; EXOSC6 (BIND/BioGRID/HPRD) [PMID 15231747]; FBXO6 (BioGRID) [PMID 22268729, 32409323]; GGH (BioGRID) [PMID 33961781]; GPIHBP1 (BioGRID) [PMID 33961781]; HPN (BioGRID) [PMID 33961781]; LCOR (IntAct) [PMID 35914814]; LINC00839 (BioGRID) [PMID 30631154]; LLCFC1 (BioGRID) [PMID 33961781]; LMBR1L (BioGRID) [PMID 31073040]; MED4 (IntAct/BioGRID) [PMID 27173435]; NKX3-1 (BioGRID) [PMID 18816836]; PIN1 (IntAct/HPRD) [PMID 16169070]; PLD4 (BioGRID) [PMID 35007762]; PLD6 (BioGRID) [PMID 35007762]; PRKN (IntAct/BioGRID) [PMID 22082830]; PRNP (BioGRID) [PMID 36543142]; PTCH1 (BioGRID) [PMID 26186194, 33961781]; RHOA (IntAct/BioGRID) [PMID 31980649].
CHPF interacts with SCGB2A2 (BioGRID) [PMID 33961781]; SKIL (IntAct/BioGRID/HPRD) [PMID 15231748]; SLC39A12 (BioGRID) [PMID 33961781]; SMAD9 (BIND/IntAct/BioGRID/HPRD) [PMID 15231748]; SNX27 (BioGRID) [PMID 34315543]; SOX2 (BioGRID) [PMID 34732716]; SPG11 (IntAct); SRSF1 (IntAct) [PMID 19116412]; TESK2 (IntAct/BioGRID) [PMID 32707033]; TGOLN2 (BioGRID) [PMID 35696571]; TMPRSS4 (BioGRID) [PMID 34709727]; TOP3B (BioGRID) [PMID 35748872]; TRADD (IntAct/BioGRID) [PMID 30561431]; TRAV20 (BioGRID) [PMID 33961781]; TRIM25 (BioGRID) [PMID 29117863]; TRIM67 (BioGRID) [PMID 36215168]; TRIP11 (IntAct/BioGRID) [PMID 27173435]; ZRANB1 (BioGRID) [PMID 35944360].